# Abnormality Iris Morphology

Organism: Homo sapiens
Source: Harmonizome dataset DisGeNET Gene-Disease Associations
Set type: disease
Association: gene-disease associations curated from genetic association studies
Measurement: genetic association by data aggregation from genome-wide association and other genetic association studies

Genes (27):
- ACTA2 (actin alpha 2, smooth muscle)
- CYP1B1 (cytochrome P450 family 1 subfamily B member 1)
- ELN (elastin)
- FBN1 (fibrillin 1)
- FKRP (fukutin related protein)
- FOXE3 (forkhead box E3)
- GJA1 (gap junction protein alpha 1)
- GMPPB (GDP-mannose pyrophosphorylase B)
- LOX (lysyl oxidase)
- MAT2A (methionine adenosyltransferase 2A)
- MFAP5 (microfibril associated protein 5)
- MYH11 (myosin heavy chain 11)
- MYLK (myosin light chain kinase)
- MYOC (myocilin)
- PAX6 (paired box 6)
- POMGNT1 (protein O-linked mannose N-acetylglucosaminyltransferase 1 (beta 1,2-))
- POMK (protein O-mannose kinase)
- POMT1 (protein O-mannosyltransferase 1)
- POMT2 (protein O-mannosyltransferase 2)
- PRKG1 (protein kinase cGMP-dependent 1)
- PRR12 (proline rich 12)
- SMAD3 (SMAD family member 3)
- TBR1 (T-box brain transcription factor 1)
- TGFB2 (transforming growth factor beta 2)
- TGFB3 (transforming growth factor beta 3)
- TGFBR1 (transforming growth factor beta receptor 1)
- TGFBR2 (transforming growth factor beta receptor 2)

Link: https://www.disgenet.org/browser/0/1/0/C4025845
